termination of RNA polymerase I transcription
Canis lupus familiaris, Gene Ontology annotations

A transcription termination process that completes the production of a ribosomal RNA transcript. RNAP I termination requires binding of a terminator protein to specific sequences downstream of the transcription unit.

Identifier: GO:0006363
Synonyms: RNA polymerase I transcription termination; transcription termination from Pol I promoter; transcription termination from RNA polymerase I promoter
Parent terms: is a DNA-templated transcription termination; part of transcription by RNA polymerase I
Aspect: biological process
Evidence codes: IBA biological aspect of ancestor; IEA electronic annotation

Genes annotated directly (3):
- POLR1H (RNA polymerase I subunit H): involved in, IBA; IEA
- CAVIN1 (caveolae associated protein 1): involved in, IBA; IEA
- TTF1 (transcription termination factor 1): involved in, IBA; IEA
